Pathway: Desipramine Metabolism Pathway
Species: Rattus norvegicus
Database: PathWhiz, Enrichment Map gene sets
Identifier: PW000602
Note: members projected from human orthologs

Genes (3):
- Cyp2d4 (cytochrome P450, family 2, subfamily d, polypeptide 4)
- Slc6a2 (solute carrier family 6 member 2)
- Slc6a4 (solute carrier family 6 member 4)
